# Lassa Fever

Organism: Homo sapiens
Source: Harmonizome dataset CTD Gene-Disease Associations
Set type: disease
Association: gene-disease associations by manual literature curation
Measurement: association by literature curation

A viral infectious disease that results_in infection, has_material_basis_in Lassa virus, which is transmitted_by multimammate rat of the genus Mastomys. The infection has_symptom fever, has_symptom retrosternal pain, has_symptom sore throat, has_symptom back pain, has_symptom cough, has_symptom abdominal pain, has_symptom vomiting, has_symptom diarrhea, has_symptom conjunctivitis, has_symptom facial swelling, has_symptom proteinuria (protein in the urine), and has_symptom mucosal bleeding. (Human Disease Ontology, DOID_9537)

Genes (1):
DAG1

Link: http://ctdbase.org/detail.go?type=disease&acc=MESH:D007835
